GO term: organic hydroxy compound transport
Species: Homo sapiens
Database: Gene Ontology annotations
Description: The directed movement of an organic hydroxy compound (organic alcohol) into, out of or within a cell, or between cells, by means of some agent such as a transporter or pore. An organic hydroxy compound is an organic compound having at least one hydroxy group attached to a carbon atom.
Identifier: GO:0015850
Synonyms: organic alcohol transport
Parent terms: is a transport
Child terms with annotated genes: serotonin secretion (3); bile acid and bile salt transport (37); lactate transport (8); mevalonate transport (1); polyol transmembrane transport (12); myo-inositol transport (5); tetracycline transmembrane transport (1); sterol transport (76); pyridoxine transport (3); ethanolamine transport (4); retinol transport (3); aldosterone secretion (1); corticosterone secretion (1); cortisol secretion (1); catecholamine secretion (2); serotonin uptake (9); catecholamine uptake (9); dopamine loading into synaptic vesicle (1); doxorubicin transport (1)
Aspect: biological process
Evidence codes: IEA electronic annotation

Genes annotated directly: involved in, IEA (5):
- ABCA4 (ATP binding cassette subfamily A member 4)
- ABCA1 (ATP binding cassette subfamily A member 1)
- SLC18A2 (solute carrier family 18 member A2)
- SLC18A1 (solute carrier family 18 member A1)
- SLC22A1 (solute carrier family 22 member 1)

Further genes annotated to more specific terms (159):
SLC6A3 APOC3 EMB ABCC2 SLC16A8 VIP ABCC4 ABCG1 SLC51A GRAMD1C VPS52 SOAT1 SLC16A7 SCARB1 RILP AQP7B NPC1L1 RXRA VPS51 SLC27A5 SNCA APOA1 ABCD3 SLC5A8 WNK4
PLTP STARD4 TSPO SLC16A3 LDLR MSR1 SCP2 STAR SLC44A5 PIP4K2A SLC75A1 MTTP APOM APOB CD36 SLC44A2 FLVCR2 SLC26A6 VPS54 CETP AQP10 ABCB11 NCOA2 SLC5A1 LIPC
AQP9 NR1H4 STARD3 SLC49A4 TMEM245 SLC16A1 NPC1 SLC44A3 SLC19A3 SLC18B1 SLC22A24 SLC6A4 VPS53 APOA2 ARV1 SLC44A4 ARL8B SLC22A3 AQP1 SLC5A3 ABCG8 APOE ABCA8 SLC18A3 TPCN2
SYK STX12 GRAMD1B ABCA7 SLC10A3 ABCG5 AQP7 OSBPL3 RALBP1 SLC44A1 TSPO2 KCNQ1 OSBP SLCO1A2 RBP4 SLC51B RAB7A SLC10A6 OSBPL1A SLC6A2 RELCH LDLRAP1 SLC22A2 SLCO1C1 SYT7
SLC10A4 SLC29A4 APOC2 CLU AKR1C1 SLC10A2 APOA5 ABCC3 OSBPL5 MAPK15 OSBPL6 GHRL OSBPL9 VAPA SLCO1B1 SLC5A11 STARD5 MIP DCTN1 SLC10A1 APOC1 OSBPL2 NPC2 FCER1G GRAMD1A
STRA6 SLC2A13 TSKU SLCO1B3-SLCO1B7 AQP11 OSBPL7 LIPG SLC19A2 SLCO1B7 LCAT FLVCR1 SLC10A5 APOA4 VAPB ABCA5 ATP8B1 ABCG4 ABCC11 ACACB NCOA1 CAV1 SLCO1B3 STARD3NL SLC5A12 A0ABB0MV19
VPS4A AQP3 SOAT2 AKR1C4 SERAC1 SLC5A7 AQP2 CEACAM1 CES1
